Organism: Candida tropicalis MYA-3404
Source: Gene Ontology annotations
Aspect: molecular function
Evidence codes: IEA electronic annotation

Genes annotated directly (1):
- ILV3: enables, IEA

GO term: dihydroxy-acid dehydratase activity
Catalysis of the reaction: (2R)-2,3-dihydroxy-3-methylbutanoate = 3-methyl-2-oxobutanoate + H2O.
Identifier: GO:0004160
Parent terms: is a hydro-lyase activity
